# fenthion

Organism: Homo sapiens
Source: DSigDB
Evidence: PubChem bioassay activity

Targets (3):
- CYP3A4 (cytochrome P450 family 3 subfamily A member 4): Potency 12.5893 uM
- ESR1 (estrogen receptor 1): Potency 48.0151 uM
- AHR (aryl hydrocarbon receptor): AhR Potency (uM) 19.9496 uM; Potency 24.3365 uM; AhR Potency (uM) 26.278 uM; Potency 26.6032 uM
